Phenotype: respiratory metabolism: absent (glycerol)
Species: Saccharomyces cerevisiae S288C
Database: Saccharomyces Genome Database phenotype annotations
Parent terms: is a respiratory metabolism: absent

Genes whose perturbation gives this phenotype (2):
- EXO5 (Exo5p): null, classical genetics PMID:20086101
- NAM2 (leucine--tRNA ligase NAM2): null, classical genetics PMID:2986842
